Organism: Homo sapiens
Source: ChEA3, ARCHS4 co-expression library
Content: the 300 genes whose expression follows the factor's most closely across public RNA-seq samples

Co-expressed genes (300):
GAPDHP15, GAPDHP39, GAPDHP36, GAPDHP67, TMED10P2, TMED10P1, GAPDHP2, LRRC57, GAPDHP73, GRPEL2P2, GAPDHP40, GAPDHP28, GAPDHP71, GAPDHP61, GAPDHP75, GAPDHP21, TAS2R63P, ZNF383, KCNJ14, GAPDHP69, NSMCE2, CA5A, GPN2, ZNF793, ZNF891,
VTI1A, SLC35E4, ZBTB8B, ZNF556, TCF23, ZNF726, NPFFR1, FAM221A, GAPDHP64, PCDHA9, ZBTB8A, GAPDHP52, PROS2P, TLCD2, SLC35E3, TRIM73, GAPDHP45, TSLIG3C, CYP20A1, C5AR2, KIR3DX1, ZNF554, DMBT1L1, CYB5R5, TAS2R19,
GAPDHP62, PKD1L2, ZNF774, ZNF713, HCAR1, PRR19, GAPDHP38, SLC67A2, PSPN, AP4S1, METTL8, GAPDHP1, OLA1P3, RHBG, TOR1AIP2, ADAT2, ZNF716, ZNF850, IL37, GEMIN6, MORN3, ZNF674, HERC2P8, XPNPEP3, HERC2P5,
TMEM266, ZNF491, POFUT3, FAM151B, NMNAT1, DMC1, TCEANC2, OTUD6B, TMEM161BP1, ZNF506, XKR9, PPP5D1P, GAPDHP44, RILPL1, HYKK, OR7D2, KIF6, SKA1, IZUMO2, ZNF71, ZNF969P, MANSC1, KCTD19, OPA3, CIAO3,
ZNF665, MCF2L2, HEMK1, ZNF382, CEACAM22P, ZNF8, STRC, MPV17L, GABPB2, FAAP24, ZNF490, GAPDHP42, ZNF70, CATSPERG, PGBD4, SLC26A8, RPS6KA5, GAPDHP65, PDZD7, USHBP1, ACBD7, ADGRD2, BCL2L14, ASB18, ATXN7L3,
CNR2, FBXO48, PCDHB1, CCNB3P1, TMEM105, PRXL2C, TSPAN10, GTF2IRD2, ZNF835, ELAVL1, P2RX5-TAX1BP3, OR7E94P, STMND1, YARS2, BCAS4, TMEM161B, CCDC30, NUGGC, FAABTP, CLYBL, MTFMT, MAS1, ZNF829, SLC9A4, TAF8,
LHFPL5, MKRN9P, F2RL3, SPIRE2, FOXL2NB, PCDHGA6, SH2D3A, MRPS17P1, ZNF264, ZNF785, NFE2L1, TMEM41A, PIGL, CNKSR3, STX17, PCDHA4, KCNG4, GANAB, U2AF2, ATP1A4, ISY1-RAB43, ELOCP33, GTF2IP7, ZBTB3, MINK1,
GAPDHP63, RDH13, APH1A, STPG1, FAM153CP, MTND4P30, GAPDHP24, CCDC122, COQ10B, GAPDHP59, CRPPA, NUCB1, RBM22P2, GNB1, UQCRHL, PAAF1, ARF3, TMEM192, RPS6P20, CFAP92, ASPA, CA5B, SLC14A2, RNFT2, NOS2P3,
LRRC74B, TRIM72, TVP23C, ZNF445, BCL2L15, UPF1, LRRC36, PDCD6IPP2, AGO3, LCTL, LINC02210, ZBTB25, MTO1, GPR82, AKT1, EXOSC6, POLR2C, ZNF26, DPP3P1, OLA1P2, ACOXL, ZNF814, ZIK1P1, DHODH, PXMP4,
GUSBP3, DAND5, SRFBP1, MRM1, OR13I1P, CYP27C1, PDE4C, MRPS17, CA6, ADAMTS4, TSPYL1, MOGS, TMEM116, HNRNPL, UBXN2A, NELFB, SPC25, MAP3K15, MEIOC, AMD1P4, NOP9, FAM227A, KLHL33, EBPL, ZNF121,
IHO1, MOGAT3, FER1L5, BLTP2, SLC52A1, TERB1, SLC36A2, SPATA6L, NKAP, POLR1G, PLA2G4C, ZNF568, AP1S3, LSM12, SAR1B, HDGF, TRAF7, SDF4, MED15P9, RPP14, PBX2, OPRD1, SZRD1, PNO1, CHMP4B,
ZKSCAN3, DLEU1, PCBD2, ETFBKMT, RASGRP3, SLC27A5, LRRD1, TMEM68, ACTG1P9, TFAP4, CDC42BPB, RAD23B, GALR1, FAM168B, DAPK2, PCDHGA8, ZNF99, TMEM213, ABHD1, ZDHHC24, PROSER3, PGGT1B, ZNF396, NMTRS-TGA3-1, IGHD1-1

Transcription factor: ZSCAN22 (zinc finger and SCAN domain containing 22)
